Gene list: GATA4 21415370 ChIP-Seq HL-1 Mouse
Species: Mus musculus
Database: Enrichr library ChEA 2022
Study: PMID:21415370
Set type: target genes near binding peaks of a transcription factor in ChIP experiments
Resource: https://maayanlab.cloud/chea3/

Genes (1374):
Aars2, Abca3, Abca7, Abcb8, Abcc5, Abcf3, Abhd13, Abhd4, Abhd5, Abhd6, Ablim1, Abtb1, Acaa2, Acad8, Acadl, Acat1, Acbd6, Aco2, Acoxl, Acp6, Acsl1, Acta2, Adamts15, Adamts1, Adamts5, Adamts6,
Adamts8, Adar, Adck5, Adcy5, Adh5, Adipor1, Adk, Adm, Adora2b, Adora3, Adprhl1, Aebp2, Afap1, Aff1, Agpat1, Agpat5, Ahdc1, Ahsa1, Ak1, Akap1, Akap10, Akap8l, Akt2, Aldh9a1, Alg2,
Alkbh3, Alpk3, Amdhd1, Amdhd2, Amfr, Ampd3, Anapc5, Angel2, Angptl6, Ank3, Ankib1, Ankmy2, Ankrd11, Ankrd40, Ankrd52, Anln, Anp32e, Anxa11, Anxa7, Aox1, Ap1b1, Ap1g1, Ap1m1, Ap2s1, Ap3m1,
Ap3s2, Ap4s1, Apex1, Appl2, Aqr, Arg1, Arhgap17, Arhgap5, Arhgef1, Arhgef7, Arid1a, Arid1b, Arid5a, Arid5b, Arl1, Arl15, Arl2bp, Arl4a, Arl5c, Arl6ip5, Armc8, Arpc4, Art3, Asah1, Asb1,
Asph, Ass1, Atad2, Atad2b, Atad5, Atf4, Atf6, Atf7ip, Atg4b, Atg4c, Atg7, Atoh8, Atp10a, Atp1a1, Atp2a2, Atp6v0a1, Atp6v0e2, Atp6v1b2, Atp6v1f, Atp6v1h, Rad54l, Atxn2, Atxn7l1, Aven, B4galnt1,
B4galt4, B9d2, Bag3, Baiap2l1, Banp, Baz1b, Baz2a, Bcap29, Bcat2, Bcdin3d, Bcl6, Bcl7a, Bcl7c, Bcl9, Bcl9l, Bet1, Bfar, Bicc1, Birc6, Bmf, Bmi1, Bms1, Bok, Bola3, Bpnt1,
Brca2, Brd4, Bri3bp, Brms1l, Bst2, Btbd3, Btbd9, Bud31, Bzw2, Cab39, Cacna1d, Cacna2d3, Cad, Cald1, Calm1, Calm2, Calm3, Camkk2, Capn10, Caprin1, Capza1, Capza2, Caskin1, Casp7, Casp9,
Casz1, Cav1, Cbfb, Cbl, Ccdc110, Ccdc142, Ccdc15, Ccdc63, Ccdc88a, Ccdc88c, Ccdc91, Ccna2, Ccne1, Ccne2, Ccng1, Ccng2, Ccnj, Ccrl2, Cd151, Cd180, Cd244a, Cd274, Cdc34, Cdc42se2, Cdc5l,
Cdh13, Cdipt, Cdk5rap1, Cdk5rap2, Cdkn1b, Cdkn2c, Cenpq, Cgrrf1, Chchd1, Chd2, Chek2, Chfr, Chka, Chmp4b, Chmp6, Churc1, Cisd1, Cish, Cited2, Ciz1, Ckap2, Clasp1, Clcn3, Clcn6, Clic1,
Clptm1l, Cltc, Cmtm3, Cnnm2, Cnot1, Col12a1, Col4a4, Colec12, Colq, Copg2, Coq10a, Coq10b, Corin, Coro1b, Cox17, Cox19, Cox4i1, Cox6a1, Cox6a2, Cox6b1, Cox7a1, Cpap, Cpe, Cpm, Cpox,
Cpt1a, Cpt1c, Cradd, Crebl2, Creg1, Crip2, Crispld2, Crot, Cryab, Csnk1a1, Csnk1d, Csrp2, Cst3, Cstf2t, Ctbp1, Ctcf, Ctdsp2, Ctnna3, Ctnnd1, Ctsa, Cuedc2, Cul1, Cul3, Cul4a, Cul5,
Cutc, Cxadr, Cxxc5, Cyb5b, Cybrd1, Cyp17a1, Cyp26b1, Cys1, Daam1, Dact1, Dag1, Dbf4, Dbi, Dbt, Dctn1, Dctn2, Ddc, Ddo, Ddr1, Ddr2, Ddx18, Ddx19a, Ddx24, Ddx41, Ddx5,
Def8, Degs1, Dexi, Dgcr2, Dgcr6, Dhrs3, Dhx40, Dido1, Dkk3, Dlc1, Dmap1, Dnaaf19, Dnajb1, Dnajb4, Dnajb5, Dnajb6, Dnajc10, Dnase2b, Dnmt3b, Dnpep, Dntt, Dock3, Dpagt1, Dpf2, Dpy19l4,
Drg2, Dsn1, Dst, Dstn, Dtd1, Dtwd1, Dtymk, Dus1l, Dusp12, DUSP13, Dusp16, Dym, Dync1li1, Dynll2, Dysf, E2f3, E2f7, Ece2, Edar, Edn1, Eed, Eef1a2, Efna1, Efnb2, Efnb3,
Ehmt2, Eif3f, Eif4e2, Eif4ebp1, Elf1, Elf2, Elf5, Elp2, Emid1, Eml1, Epb41l5, Epc2, Epha3, Epha4, Eps15, Eps8l3, Erbb4, Ercc4, Ercc5, Erlin1, Esrrg, Etaa1, Etfb, Etv4, Etv5,
Evi5, Evl, Ext2, Extl3, Ezh2, F3, Fam50b, Fanca, Farsa, Farsb, Fastkd2, Fbl, Fbln2, Fbxl4, Fbxl6, Fbxl8, Fbxo34, Fbxo4, Fbxo6, Fbxo7, Fbxo8, Fech, Fgf12, Fgf18, Fgfr3,
Fgfr4, Fgl1, Fhl2, Fign, Filip1, Fkbp5, Fkbp8, Flad1, Flrt2, Flywch1, Fnbp1, Fndc3b, Fntb, Fos, Fosl2, Foxn3, Foxp2, Foxp4, Frat1, Frmd4a, Frrs1, Fsd2, Fth1, Ftsj3, Fubp3,
Fuca2, Fxn, Rufy3, Fzd3, Fzd5, Gaa, Gabarap, Gabpb2, Gak, Galk2, Galm, Gas6, Gata4, Gata5, Gatad2b, Gbe1, Gbf1, Gcc1, Gcnt2, Gdf6, Gdi2, Gdpd1, Gdpd5, Gem, Gins1,
Gins3, Gipc1, Cycs, Gmps, Gnl3, Golim4, Gorasp2, Got1, Gpnmb, Gpr146, Gpr19, Gpr22, Gps2, Gpx4, Gramd1a, Grk4, Gse1, Gss, Gstcd, Gtf2b, Gtf2h2, Gtf2h4, Gtf3c1, Gtpbp4, Gtpbp8,
Gys1, Hacl2, Hadha, Hadhb, Hand2, Hbp1, Hcn3, Ppox, Hdlbp, Heca, Hells, Herc1, Herc6, Herpud1, Hes1, Hic2, Hint1, Hip1, Hipk2, Hipk3, Hirip3, Hk2, Hkdc1, Hltf, Hmbox1,
Hmgn1, Hnrnpa1, Hnrnpc, Hnrnpl, Homer1, Hoxa13, Hoxa3, Hps3, Hsd17b7, Hsd3b1, Hsf2, Hspb7, Hyal2, Icam4, Id2, Idh1, Ier5, Ier5l, Ifit2, Ifrd2, Ift56, Ift81, Igf1, Igf2bp2, Igfbp4,
Igfbp5, Igsf3, Igsf9b, Ihh, Il4i1, Il6st, Immt, Impact, Impdh1, Ing2, Inha, Inpp5b, Inppl1, Insig1, Insr, Ints4, Ints7, Ints8, Iqce, Irf8, Isoc1, Itfg2, Itga6, Itgav, Itgb2,
Itgb3bp, Itpk1, Itpkc, Itsn1, Itsn2, Ivns1abp, Jazf1, Jmjd4, Josd2, Jph2, Jtb, Katnal1, Kazald1, Kcnv2, Kctd13, Kctd18, Kctd5, Khdrbs1, Khk, Kif1b, Kif2a, Kif2c, Kifap3, Kiss1r, Klf11,
Klf15, Klf16, Klf3, Klhdc3, Klhl17, Klhl23, Klhl24, Klrg2, Kntc1, Krabd3, Krr1, L3mbtl3, Lactb2, Lap3, Laptm4a, Lars2, Lats1, Ldb3, Ldhc, Letmd1, Lgmn, Lias, Lima1, Lims1, Lmln,
Lmo7, Lnpep, Lnx1, Lnx2, Lonp1, Lonrf1, Lpgat1, Lpin1, Lpin2, Lpin3, Lpp, Lrfn4, Lrig1, Lrrc10, Lrrc2, Lrrc39, Lrrc41, Lrrc61, Lrrc8d, Lrrfip1, Lrtm2, Lsm14a, Lsm14b, Lsm4, Lta,
Lta4h, Ltbp1, Ltbp3, Ltbp4, Ltbr, Lyar, Lyn, Lztr1, Mad1l1, Magi1, Magoh, Man2a1, Man2a2, Man2b2, Map2k2, Map2k4, Map3k1, Map3k11, Map3k12, Mapkapk5, Mapre1, Mast2, Maz, Mbnl1, Mbnl2,
Mccc1, Mcfd2, Mcm7, Mdc1, Med10, Med13l, Med23, Med9, Mef2a, Mepce, Mettl3, Mettl8, Mettl9, Mex3a, Mib1, Mical2, Mical3, Midn, Mier1, Mitd1, Mki67, Mkln1, Mkx, Mllt10, Mlxipl,
Mmp27, Mnat1, Mon1b, Mpdz, Pfn2, Mphosph8, Mpv17l, Mras, Mreg, Mrfap1, Mrpl1, Mrpl35, Mrpl39, Mrpl44, Mrpl50, Mrpl9, Mrps14, Mrps15, Mrps16, Mrps17, Mrrf, Msh6, Mtdh, Mthfd2, Mtif3,
Mtmr10, Mtmr9, Mtus1, Mutyh, Mxi1, Mybl2, Mybpc3, Myl1, Mylk, Mynn, Myo18a, Nmi, Myom2, Naca, Nagk, Nanp, Nat10, Nav1, Nbea, Nbn, Ncald, Nckap1, Ncstn, Ndel1, Ndfip1,
Ndufa12, Ndufa7, Ndufa9, Nebl, Nedd1, Nek1, Nek7, Neo1, Neurl2, Nexn, Nf2, Nfat5, Nfib, Nfkb1, Nfkb2, Nfkbiz, Nfx1, Nfxl1, Nhlrc1, Nicn1, Ninj1, Nip7, Nkx2-5, Nlrx1, Nmral1,
Nod1, Nomo1, Npc2, Npepps, Nploc4, Nppb, Nqo1, Nqo2, Nr3c1, Nrbp1, Hrg, Nrip1, Nrip3, Nrm, Nrp2, Nsl1, Nsmaf, Nsmce1, Nsun4, Nuak1, Nuak2, Nucb1, Nucleolin, Nudt13, Nudt9,
Nuf2, Numa1, Nup205, Nup98, Nvl, Nxf1, Nxn, Oat, Obsl1, Ociad2, Odc1, Ogg1, Olfm2, Olr1, Opn3, Id3, Ormdl1, Osbpl5, Otos, Otud7b, Oxa1l, Oxr1, Oxsm, P2rx7, P4hb,
Pabpc4, Pafah1b3, Pafah2, Palmd, Pam, Pank2, Pank4, Paqr7, Pard6a, Pask, Patz1, Pax3, Pbx1, Pbx3, Pcdh7, Pcf11, Pcgf1, Pcgf3, Pcgf6, Pcnp, Pcolce2, Pdcd5, Pde4b, Pde5a, Pdgfra,
Pdk4, Pdlim1, Pds5b, Pdss1, Pdzd2, Pef1, Peli3, Pelo, Pex14, Pex3, Pfkp, Pfn1, Pgm1, Pgm2l1, Pgs1, Phactr2, Phactr4, Phf23, Phf3, Phgdh, Phip, Phlda3, Phldb2, Pi4k2b, Pi4kb,
Picalm, Pif1, Pigc, Pigl, Pigx, Pih1d2, Pik3c2b, Pik3ip1, Pik3r1, Pip5k1b, Pitpnc1, Pkd2l2, Pkia, Pknox2, Plcb4, Plekha1, Plekha2, Plekha3, Plekha4, Plekha6, Plekha7, Plekhb2, Plekhf2, Plekhg2, Plekhg3,
Plekhm1, Plscr2, Plscr4, Pofut4, Polq, Polr3gl, Pon2, Pop4, Popdc2, Ppfia1, Ppif, Ppm1k, Ppme1, Ppp1r11, Ppp1r13l, Ppp1r15b, Ppp1r3a, Ppp1r3b, Ppp1r3d, Ppp1r8, Ppp6c, Ppt1, Prim2, Prkab2, Prkag1,
Prkag2, Prkar1a, Prkce, Prmt3, Prpf18, Prpf19, Prpf6, Prpsap2, Prrx1, Prss23, Psca, Psen2, Psmb2, Psmc2, Psmc6, Psmd4, Psmd7, Psmf1, Psmg3, Pspc1, Ptdss2, Ptgir, Ptp4a3, Ptpn12, Ptpn21,
Ptpn4, Ptrh2, Pvr, Pmp22, Pxmp2, Pycard, Pyroxd1, Qtman, Rab10, Rab11a, Rab14, Rab33b, Rab3ip, Rab4a, Rab8b, Rabgap1l, Rabggtb, Rac2, Racgap1, Rad18, Rad51c, Rad54l2, Rai1, Ralb, Ranbp1, Ranbp10,
Ranbp3, Ranbp6, Rapgef2, Rapgef6, Rarb, Rasal1, Rasal2, Rasgrf1, Rasgrp3, Rbbp6, Rbl1, Rbl2, Rbm43, Rbms1, Rbms2, Rbms3, Rbpj, Rc3h1, Rcn1, Rcan2, Rcc2, Rcor2, Rdh10, Reep3, Reep5,
Rel, Relb, Rell1, Rest, Rexo4, Rfc3, Rfesd, Rgl1, Rgmb, Rgs10, Rgs6, Rhbdd3, Rhd, Rhobtb2, Rhot1, Rhou, Rilp, Rnasel, Rnf144b, Rnf149, Rnf166, Rnf168, Rnf170, Rnf185, Rnf187,
Rnf2, Rnf34, Rnf38, Rock2, Rpia, Rpl13a, Rpl34, Rpp25, Rpp38, Rps14, Rps5, Rras2, Rreb1, Rrn3, Rrp15, Rsad1, Rsl1d1, Rtel1, Runx1t1, Ruvbl2, Rxrb, Saal1, Sac3d1, Sack1d, Samd10,
Samd5, Sap30l, Scamp4, Scara3, Scfd2, Scmh1, Scnm1, Scrg1, Scrn2, Scrn3, Scyl3, Sdad1, Sdc1, Sec13, Sec14l1, Sec14l2, Sec24c, Sec61a1, Sema3a, Senp6, Serbp1, Serinc3, Sesn3, Setd5, Sf3b1,
Sf3b2, Sf3b5, Sfxn5, Sgk3, Sgo1, Sgsh, Sh3bgr, Sh3gl1, Sh3gl3, Shb, Shroom3, Siah2, Sipa1l1, Sirt4, Slain2, Slbp, Slc12a4, Slc12a6, Rfc1, Slc22a2, Slc25a19, Slc25a27, Slc25a4, Slc26a6, Slc2a6,
Slc33a1, Slc35a1, Slc35b2, Slc43a3, Slc44a2, Slc45a3, Slc46a3, Slc4a1ap, Slc4a3, Slc4a4, Slc4a7, Slc7a1, Slc8a1, Slc9a5, Slc9a8, Smad3, Smad5, Smap1, Smarcd1, Smarcd3, Smc6, Smpd1, Smyd3, Sncaip, Snrk,
Snrpe, Snta1, Sntb2, Snx10, Snx16, Snx24, Snx30, Soat1, Sod1, Sorbs1, Sorbs2, Sord, Sox6, Spa17, Spats1, Spcs3, Spdya, Specc1, Specc1l, Spg21, Spink4, Spr, Spred1, Spry1, Sqle,
Sra1, Srl, Srpk2, Srxn1, Sspn, Ssr1, St3gal5, St3gal6, Stard10, Stard13, Stard5, Stard6, Stat1, Stat2, Stat6, Steap2, Steap3, Stim2, Stip1, Stk11, Stk25, Stk39, Stx11, Sub1, Sucla2,
Sumf1, Supt5, Svep1, Sympk, Syn2, Syne1, Synj2, Synpo2l, Sytl2, Tacc1, Taf7, Tanc1, Tasp1, Tatdn1, Tbc1d14, Tbc1d17, Tbc1d24, Tbc1d5, Tbccd1, Tbcd, Tbk1, Tbl3, Tbp, Tbrg1, Tbx3,
Tcea1, Tcf12, Tdp1, Tdrd7, Tead3, Telo2, Terf2, Tes, Tex261, Tex264, Tfb2m, Tfg, Tgfb2, Tgfbr3, Tgif2, Tgm2, Thap1, Thbs1, Them4, Them5, Thtpa, Tial1, Tigd5, Timm22, Timp3,
Tk2, Tm4sf4, Tmcc2, Tmed2, Tmed5, Tmem101, Tmem106c, Tmem107, Tmem108, Tmem119, Tmem120a, Tmem135, Tmem138, Tmem143, Tmem163, Tmem165, Tmem168, Tmem176a, Tmem176b, Tmem18, Tmem183a, Tmem25, Tmem38b, Tmem41a, Tmem41b,
Tmem43, Tmem59, Tmem60, Tmem63a, Tmem64, Tmem70, Tmod1, Tmod2, Tnf, Tnfaip1, Tnk2, Tnni1, Tnni3, Tnpo1, Tnpo2, Tnrc6c, Tom1l2, Top2b, Top3a, Top3b, Topbp1, Tph1, Tpm3, Tpp1, Tpp2,
Tpr, Traf3ip2, Trafd1, Traip, Trappc2l, Trib1, Trim2, Trim24, Trim55, Trim56, Trim68, Trim7, Trim8, Trmu, Trpc4ap, Tspan13, Tspan4, Ttc13, Ttc32, Tuba4a, Tubd1, Tubgcp5, Tusc2, Tut1, Txlnb,
Txndc12, Txndc15, Txnl4b, Tyms, Tyw1, Uap1, Ubb, Ube2d1, Ube2f, Ube2h, Ube2i, Ube2l6, Ube2v2, Ubiad1, Ubqln4, Ubtd1, Uck2, Ufc1, Uhrf1, Ulk2, Unc119, Unc45b, Uqcrc2, Uqcrh, Urod,
Uros, Usp13, Usp14, Usp15, Usp2, Usp24, Usp28, Usp3, Usp30, Usp32, Usp39, Usp4, Usp42, Usp47, Utp6, Utrn, Uvrag, Vamp8, Vapa, Vasn, Vcl, Vgll4, Vkorc1, Vps33b, Vps36,
Vps37b, Vps37c, Vps37d, Vps4b, Vps52, Vps72, Vti1b, Wac, Wdr36, Wdr73, Wee1, Wnt11, Wtip, Wwp2, Xbp1, Rad51, Xtbd1, Yap1, Yars2, Yif1b, Yipf2, Ywhag, Ywhaz, Zbtb25, Zbtb40,
Zbtb41, Zbtb45, Zbtb46, Zc3h10, Zc3h13, Zc3hav1l, Zcchc2, Zcwpw1, Zdhhc2, Zdhhc6, Zeb2, Zfp82, Zfp91, Zic2, Zkscan1, Zmym4, Znhit2, Zpbp, Zranb1, Zranb3, Zscan21, Zwint
